Organism: Mus musculus
Source: miEAA, miRBase Pubmed precursor

microRNAs (2):
- mmu-mir-21a
- mmu-mir-335

microRNA set: 17687032
